nucleoside triphosphate biosynthetic process
Candida albicans SC5314, Gene Ontology annotations

The chemical reactions and pathways resulting in the formation of a nucleoside triphosphate, a compound consisting of a nucleobase linked to a deoxyribose or ribose sugar esterified with triphosphate on the sugar.

Identifier: GO:0009142
Synonyms: nucleoside triphosphate anabolism; nucleoside triphosphate biosynthesis; nucleoside triphosphate formation; nucleoside triphosphate synthesis
Parent terms: is a biosynthetic process; is a nucleoside triphosphate metabolic process
Child terms with annotated genes: GTP biosynthetic process (2); UTP biosynthetic process (1); CTP biosynthetic process (2); ATP biosynthetic process (20)
Aspect: biological process
Evidence codes: IBA biological aspect of ancestor

Genes annotated directly (2):
- CAALFM_C700060CA (adenylate kinase): involved in, IBA
- YNK1 (nucleoside diphosphate kinase): involved in, IBA

Further genes annotated to more specific terms (22):
ATP1, ATP14, ATP16, ATP17, ATP18, ATP19, ATP2, ATP20, ATP3, ATP4, ATP5, ATP6, ATP7, ATP8, ATP9, CAALFM_C203210WA, CAALFM_C603130WA, FMP28, IMH3, QCR10, STF2, URA7
